atrioventricular node cell development
Bos taurus, Gene Ontology annotations

The process whose specific outcome is the progression of an atrioventricular (AV) node cell over time, from its formation to the mature state.

Identifier: GO:0060928
Synonyms: AV node cell development
Parent terms: is a cardiac pacemaker cell development; part of atrioventricular node cell differentiation
Aspect: biological process
Evidence codes: IEA electronic annotation

Genes annotated directly (1):
- MAML1 (mastermind like transcriptional coactivator 1): involved in, IEA
